# Pcv3 neuroblast

Organism: Drosophila melanogaster
Source: FlyBase phenotype annotations (phenotypic class, or the anatomical structure affected)

Neuroblast 3 of the central ventral protocerebrum.

Genes whose perturbation gives this phenotype (1):
- vnd (ventral nervous system defective): vnd<6> (embryonic stage 11) PMID:17038517; vnd<6> (embryonic stage 9) PMID:17038517

Identifier: FBbt:00005895
Parent terms: is a ventral central protocerebral neuroblast
